Organism: Mus musculus (genes given as human orthologs)
Source: Harmonizome dataset MPO Gene-Phenotype Associations
Set type: phenotype
Association: gene-phenotype associations from phenotyping studies of knockout mice
Measurement: association by various assays depending on phenotype

Genes (7):
- COL11A2 (collagen type XI alpha 2 chain)
- COL9A1 (collagen type IX alpha 1 chain)
- HPN (hepsin)
- MCOLN3 (mucolipin TRP cation channel 3)
- PAX8 (paired box 8)
- TECTB (tectorin beta)
- THRB (thyroid hormone receptor beta)

Gene set: enlarged tectorial membrane
increased size of the overlaying membrane of cochlear duct, an extracellular matrix of the inner ear that contacts the stereocilia bundles of specialized sensory hair cells (Mammalian Phenotype Ontology, MP_0004591)
Link: http://www.informatics.jax.org/searches/Phat.cgi?id=MP:0004591
